# cell cycle G2/M phase transition

Organism: Homo sapiens
Source: Harmonizome dataset GO Biological Process Annotations 2023
Set type: biological process
Association: gene-biological process associations from curated gene annotations
Measurement: association by literature curation

The cell cycle process by which a cell in G2 phase commits to M phase. (Gene Ontology, GO_0044839)

Genes (41):
TPD52L1, CCNA2, USH1C, CDC25A, LATS1, AURKA, CDK14, CCNB1, FBXL7, PPME1, AURKB, PLK1, MELK, CCDC57, ABCB1, KDM8, PLCB1, LCMT1, PLK3, CDC25B, CDK2, FOXM1, CDC25C, NES, DNM2,
WEE1, BRSK1, CCNY, FBXL15, AKAP8, UBE2A, CHEK2, AKAP8L, PKMYT1, TAF2, KHDRBS1, ARPP19, ENSA, CDK1, MASTL, BRSK2

Link: http://amigo.geneontology.org/amigo/term/GO_0044839
